Organism: Homo sapiens
Source: Harmonizome dataset HMDB Metabolites of Enzymes
Set type: metabolite
Association: protein-metabolite associations by manual literature curation
Measurement: association by literature curation

Genes (34):
APOA1, APOA4, APOA5, APOB, APOC3, APOE, CD36, CEL, CES1, CETP, CPT1A, CPT1B, CPT2, DGAT1, DGAT2, LIPA, LIPC, LIPE, LIPF, LIPG, LPL, MGLL, MOGAT1, MOGAT2, MOGAT3,
MTTP, P4HB, PLB1, PNLIP, PNLIPRP1, PNLIPRP2, PNPLA3, PNPLA4, SLC27A1

Gene list: TG(22:2(13Z,16Z)/20:3(5Z,8Z,11Z)/22:4(7Z,10Z,13Z,16Z))
Link: http://www.hmdb.ca/metabolites/HMDB54462
